GO term: tRNA nucleoside ribose methylation
Species: Arabidopsis thaliana
Database: Gene Ontology annotations
Description: The process that results in the modification of the sugar of a nucleoside in tRNA at the 2'O position.
Identifier: GO:0002128
Parent terms: is a tRNA methylation
Child terms with annotated genes: tRNA guanine ribose methylation (1)
Aspect: biological process
Evidence codes: IBA biological aspect of ancestor; IEA electronic annotation

Genes annotated directly (2):
- AT5G01230 (S-adenosyl-L-methionine-dependent methyltransferases superfamily protein): involved in, IEA
- AT3G55160 (thyroid adenoma-associated-like protein): involved in, IBA

Further genes annotated to more specific terms (1):
AT5G15390
